Gene list: Transglutaminase, C-terminal
Species: Homo sapiens
Database: Enrichr library InterPro Domains 2019
Set type: genes whose proteins contain a domain or belong to a family
Resource: https://www.ebi.ac.uk/interpro/

Genes (9):
EPB42, F13A1, TGM1, TGM2, TGM3, TGM4, TGM5, TGM6, TGM7
